Androgen receptor (AR)
Therapeutic Target Database, successful target

Gene: AR
Synonyms: Testosterone receptor; Nuclear receptor subfamily 3 group C member 4; NR3C4; Dihydrotestosterone receptor; DHTR
Class: Nuclear hormone receptor
Function: Transcription factor activity is modulated by bound coactivator and corepressor proteins like ZBTB7A that recruits NCOR1 and NCOR2 to the androgen response elements/ARE on target genes, negatively regulating androgen receptor signaling and androgen-induced cell proliferation. Transcription activation is also down-regulated by NR0B2. Activated, but not phosphorylated, by HIPK3 and ZIPK/DAPK3. Steroid hormone receptors are ligand-activated transcription factors that regulate eukaryotic gene expression and affect cellular proliferation and differentiation in target tissues.

Drugs by highest clinical status
Approved: Nandrolone (agonist); Cyproterone (antagonist); Testosterone (agonist); Clascoterone (antagonist); Dromostanolone (binder); Hydroxyflutamide (antagonist); Darolutamide; Fluoxymesterone (agonist); Enzalutamide (modulator); ARN-509 (inhibitor); Ethylestrenol (modulator); Nilutamide (antagonist); Oxandrolone (agonist); Bicalutamide (antagonist); Flutamide (antagonist); Prasterone (antagonist); Fludrocortisone (inhibitor); Flufenamic Acid (inhibitor)
Phase 4: Dihydrotestosterone (modulator)
Phase 3: ZANOTERONE (inhibitor); HC-1119
Phase 2: ASCJ-9 (enhancer); AZD5312 (modulator); Testogen TDS (modulator); MK-0773 (modulator); TOK-001 (inhibitor); ASC-J9
Phase 1/2: ONC1-13B (antagonist); APC-100 (inhibitor); ARV-766; ARV-110; ARV-471
Phase 1: PS-178990 (binder); TESTOSTERONE BUCICLATE (agonist); AZD-3514 (antagonist); RAD-140 (modulator); DT-200 (modulator); Drug 2881078 (modulator); TAS3681 (antagonist); AC0176; CC-94676; EPI-7386
Discontinued in Phase 2: Testosterone glucoside (agonist); GW-275919 (modulator); NP-619 (modulator); HE-2000 (inhibitor)
Discontinued in Phase 1: Opterone (inhibitor); LGD2941 (modulator); GSK2849466 (modulator); PF-06260414 (modulator); MX-4509 (antagonist)
Preclinical: GLPG-0492 (modulator)
Terminated: ZD-3980 (modulator); LG-2293 (modulator)
Investigative: 6,11-dihydrothiochromeno[4,3-b]indol-8-ol (inhibitor); ASC-JMX2 (antagonist); Calusterone (inhibitor); DL-3 (antagonist); GTx-027 (modulator); RU-59063 (inhibitor); 11-methyl-6,11-dihydro-5H-benzo[a]carbazol-9-ol (inhibitor); Boldenone (agonist); Testetrol (agonist); Palodesangren C (inhibitor); SX-ARPC (antagonist); ARN34 (antagonist); Palodesangren D (inhibitor); SARMs (modulator); Palodesangren E (inhibitor); OXENDLONE (inhibitor); HYG-440 (antagonist); ASC-JMZ1 (modulator); EPI-001 (modulator); CH-4933468 (antagonist); Andromustine (modulator); Delta1-dihydrotestosterone (agonist); 1,2-dibromo-4-(1,2-dibromoethyl)cyclohexane (inhibitor); [3H]mibolerone (inhibitor); [3H]methyltrienolone (inhibitor)
